Cell type: Endothelial cells, Cystic adenomatoid
Species: Homo sapiens
Database: singleCellBase
Papers: Single-cell transcriptome profiling reveals the mechanism of abnormal proliferation of epithelial cells in congenital cystic adenomatoid malformation
Tissue: Cystic adenomatoid

Markers, PMID 32979365 (5):
CDH5, ERG, ICAM2, KDR, PECAM1
